Organism: Gallus gallus
Source: Gene Ontology annotations
Aspect: biological process
Evidence codes: IBA biological aspect of ancestor; IEA electronic annotation

Genes annotated directly (2):
- LCK (LCK proto-oncogene, Src family tyrosine kinase): involved in, IEA
- SKAP1 (src kinase associated phosphoprotein 1): involved in, IBA; IEA

Further genes annotated to more specific terms (88):
- A0A8V0X9R3
- A0A8V0XY91
- A0A8V0YNK0
- ABL1 (ABL proto-oncogene 1, non-receptor tyrosine kinase)
- AMBRA1 (autophagy and beclin 1 regulator 1)
- ANXA1 (annexin A1)
- B2M (beta-2-microglobulin)
- BCL6 (BCL6 transcription repressor)
- BLB1 (major histocompatibility complex Y, class II beta BLB1)
- BLB2 (Major histocompatibility complex class II beta chain BLB2, (similar to HLA class II, D beta chain))
- BRD2 (bromodomain containing 2)
- CARD11 (caspase recruitment domain family member 11)
- CAV1 (caveolin 1)
- CD276 (CD276 molecule)
- CD28 (CD28 molecule)
- CD3E (CD3 epsilon subunit of T-cell receptor complex)
- CD47 (CD47 molecule)
- CD5 (CD5 molecule)
- CD81 (CD81 molecule)
- CHST2 (carbohydrate sulfotransferase 2)
- DMA (major histocompatibility complex B, class II alpha chain DMA)
- DMB1 (major histocompatibility complex B, class II beta chain DMB1)
- DMB2 (major histocompatibility complex B, class II beta chain DMB2)
- DOCK8 (dedicator of cytokinesis 8)
- DUSP10 (dual specificity phosphatase 10)
- EP300 (E1A binding protein p300)
- EPHA4 (EPH receptor A4)
- ETS1 (v-ets avian erythroblastosis virus E26 oncogene homolog 1)
- FADD (Fas associated via death domain)
- FBXO38 (F-box protein 38)
- FUT4 (fucosyltransferase 4)
- FUT7 (fucosyltransferase 7)
- GATA3 (GATA binding protein 3)
- GCNT1 (glucosaminyl (N-acetyl) transferase 1)
- GLI3 (GLI family zinc finger 3)
- HAS2 (hyaluronan synthase 2)
- HHLA2 (HHLA2 member of B7 family)
- HSPD1 (heat shock protein family D (Hsp60) member 1)
- HSPH1 (heat shock protein family H (Hsp110) member 1)
- ICOS (inducible T cell costimulator)
- IGF1 (insulin like growth factor 1)
- IGF2 (insulin like growth factor 2)
- IGFBP2 (insulin like growth factor binding protein 2)
- IHH (indian hedgehog)
- IL12A (interleukin 12A)
- IL12B (interleukin 12B)
- IL15 (interleukin 15)
- IL2RA (interleukin 2 receptor subunit alpha)
- IL6ST (interleukin 6 signal transducer)
- JAK2 (Janus kinase 2)
- KLHL22 (kelch like family member 22)
- LOC101748987 (FCH domain only protein 1-like)
- LOC107050724 (proto-oncogene vav-like)
- MHCY2B1 (major histocompatibility complex Y, class II beta 1)
- MHCY2B2 (major histocompatibility complex Y, class II beta 2)
- MHCY2B7 (major histocompatibility complex Y, class II beta 7)
- NCK1 (NCK adaptor protein 1)
- NCKAP1L (NCK associated protein 1 like)
- NFAT5 (nuclear factor of activated T-cells 5)
- NFKBIZ (NFKB inhibitor zeta)
- NR4A3 (nuclear receptor subfamily 4 group A member 3)
- OPA1 (OPA1, mitochondrial dynamin like GTPase)
- P23068
- PCASP1 (paracaspase 1)
- PCK1 (phosphoenolpyruvate carboxykinase 1)
- PIK3R6 (phosphoinositide-3-kinase regulatory subunit 6)
- PPP1R36 (protein phosphatase 1 regulatory subunit 36)
- PRKCQ (protein kinase C theta)
- PRKCZ (protein kinase C zeta)
- PTPN22 (protein tyrosine phosphatase non-receptor type 22)
- PTPRC (protein tyrosine phosphatase, receptor type C)
- RAG1 (recombination activating 1)
- RARA (retinoic acid receptor alpha)
- RASAL3 (RAS protein activator like 3)
- RASGRP1 (RAS guanyl releasing protein 1)
- RHOH (ras homolog family member H)
- RUNX3 (runt related transcription factor 3)
- SHH (sonic hedgehog)
- SOX12 (SRY-box 12)
- ST3GAL4 (ST3 beta-galactoside alpha-2,3-sialyltransferase 4)
- TFRC (transferrin receptor)
- THY1 (Thy-1 cell surface antigen)
- TNFSF11 (tumor necrosis factor superfamily member 11)
- TRAF6 (TNF receptor associated factor 6)
- TYK2 (tyrosine kinase 2)
- YWHAG (tyrosine 3-monooxygenase/tryptophan 5-monooxygenase activation protein gamma)
- ZBTB7B (zinc finger and BTB domain containing 7B)
- ZMIZ1 (zinc finger MIZ-type containing 1)

GO term: positive regulation of leukocyte cell-cell adhesion
Any process that activates or increases the frequency, rate or extent of leukocyte cell-cell adhesion.
Identifier: GO:1903039
Synonyms: positive regulation of leukocyte adhesion; positive regulation of leukocyte cell adhesion; up regulation of leukocyte adhesion; up regulation of leukocyte cell adhesion; up regulation of leukocyte cell-cell adhesion; up-regulation of leukocyte adhesion
Parent terms: is a positive regulation of cell-cell adhesion; is a regulation of leukocyte cell-cell adhesion
Regulates: positively regulates leukocyte cell-cell adhesion
Child terms with annotated genes: positive regulation of T cell activation (79); positive regulation of monocyte aggregation (2); positive regulation of leukocyte adhesion to vascular endothelial cell (9)
